# FOXK1 (forkhead box K1)

Organism: Homo sapiens
Source: UniBind robust binding sites
Method: ChIP-seq peaks with a well-placed motif match, within 1000 bases of a transcription start site; from most of the collection's experiments

Genes with a site, most supported first (1397):
MRPL20, CDK11B, FO704657.1, CDK11A, ENSG00000227775, TPRG1L, AL513320.1, RPL22, CAMTA1, ENSG00000237436, RERE, RNU5E-4P, DNAJC16, BX284668.6, ENSG00000290122, RCC2, ENSG00000290096, ENSG00000236648, HP1BP3, SYF2, AL031432.4, TMEM50A, ENSG00000259984, UBXN11, ARID1A,
ENSG00000290006, NUDC, WDTC1, ENSG00000224311, TMEM222, WASF2, EYA3, EPB41, ENSG00000277916, PUM1, AGO1, TRAPPC3, SF3A3, FOXJ3, DMAP1, RNU5F-1, RPS8, SNORD46, AL592166.1, SNORD55, TESK2, ENSG00000288208, EPS15-AS1, OSBPL9, MAGOH,
MAGOH-DT, TCEANC2, TMEM59, MIR4781, MRPL37, CYB5R5, AC093424.1, NFIA, FOXD3, FOXD3-AS1, JAK1, ENSG00000288804, DNAJC6, GNG12-AS1, PIGK, ENSG00000289212, PKN2, PKN2-AS1, BTBD8, TMEM167B, TMEM167B-DT, STRIP1, LOC105378895, LAMTOR5, LAMTOR5-AS1,
BCAS2, CSDE1, TTF2, CD101-AS1, SEC22B, RNVU1-14, AC245014.3, LIX1L-AS1, RBM8A, ENSG00000280778, ENSG00000289565, TXNIP, RNVU1-8, RNVU1-27, MRPS21, GOLPH3L, VPS72, PSMB4, POGZ, CRTC2, SLC39A1, CREB3L4, AL358472.3, ADAR, MIR9-1HG,
MRPL24, NDUFS2, CFAP126, ENSG00000288670, KLHL20, MRPS14, Y_RNA, TOR1AIP1, AL353708.3, CEP350, AL353708.1, NEK7, MIR5191, ENSG00000228288, AC098934.4, ENSG00000288925, C1orf74, UTP25, ATF3, PROX1, PROX1-AS1, CENPF, MARK1, DUSP10, BROX,
AIDA, WDR26, COQ8A, TRIM11, AL139288.1, H2AC25, H2BC26, RNA5SP18, ARID4B, GGPS1, TBCE, FMN2, EXO1, ENSG00000288723, DESI2, DRC8, TFB2M, CNST, DHTKD1, RPP38, RPP38-DT, MLLT10, SKIDA1, AL358780.1, COMMD3,
COMMD3-BMI1, OTUD1, AL512603.2, ZNF33B, LOC105378268, BMS1, MARCHF8, ZFAND4, ANK3, AL592430.2, ENSG00000289834, ARID5B, DNAJC12, AL133551.1, SLC25A16, SUPV3L1, SLC29A3, DDIT4, DDIT4-AS1, DNAJB12, ZSWIM8, KAT6B, ZNF503, ZNF503-AS2, AL589863.2,
POLR3A, GHITM, PANK1, FRA10AC1, FRAT1, FRAT2, ENSG00000225850, RRP12, AL355490.2, ZDHHC16, EXOSC1, PI4K2A, SLC25A28, ENSG00000260475, COX15, CUTC, ENSG00000285932, OLMALINC, ENSG00000289301, BTRC, OGA, KCNIP2-AS1, ACTR1A, CNNM2, LOC107984265,
TAF5, SFR1, CFAP43, SMC3, SHOC2, BBIP1, EMX2, SEC23IP, CTBP2, BCCIP, UROS, C10orf143, BET1L, RIC8A, PTDSS2, CTSD, AC068580.1, ENSG00000250644, TSSC4, ZNF143, ZNF143-AS1, WEE1, CTR9, RPS13, HPS5,
GTF2H1, LOC124902847, TCP11L1, CLP1, LPXN, ZFP91, ENSG00000255073, PRPF19, ENSG00000257052, LINC02733, STX5, STX5-DT, WDR74, RNU2-2, MARK2, LINC02724, VPS51, ZNHIT2, AP003068.3, ENSG00000278952, SLC25A45, ENSG00000279243, AP000769.6, MALAT1, AP000769.2,
ZNRD2, ENSG00000260233, SART1, IGHMBP2, MRPL21, RNF121, XNDC1N, XNDC1N-ZNF705EP-ALG1L9P, CLPB, ARAP1, STARD10, PAAF1, COA4, UCP2, AP003717.4, RSF1, AAMDC, ANKRD42, ANKRD42-DT, FAT3, MED17, MRE11, ANKRD49, CWF19L2, EXPH5,
DDX10, ZC3H12C, TIMM8B, SDHD, ENSG00000255292, SIDT2, MPZL3, HINFP, RNF26, TBCEL, KDM5A, CCDC77, FERRY3, RAD51AP1, C12orf57, RNU7-1, U47924.2, U47924.1, GABARAPL1, LINC02366, CREBL2, RECQL, GOLT1B, KRAS, CCDC91,
AC022364.1, ENSG00000273015, SLC38A2, ASB8, RHEBL1, TMBIM6, RACGAP1, LARP4, KRT18, KRT8, CSAD, ZNF740, SP1, HOXC9, HOXC-AS1, HOXC6, HOXC4, ENSG00000273046, HOXC5, COPZ1, RAB5B, BAZ2A, NEMP1, LRP1, OS9,
TSFM, CTDSP2, HMGA2, RNA5SP362, CAND1, NUP107, LOC100507250, CNOT2, PRANCR, ZFC3H1, THAP2, TBC1D15, METTL25, CCDC59, SLC6A15, DUSP6, BTG1, ENSG00000245904, CRADD, CDK17, CFAP54, ACTR6, ENSG00000257489, GOLGA2P5, HSP90B1,
TTC41P, MIR3652, TCP11L2, AC078929.1, CRY1, PPP1CC, NAA25, DDX54, RITA1, TBX3, RNU4-2, PLA2G1B, KDM2B, ENSG00000256742, ZCCHC8, AC127002.2, MPHOSPH9, MTRFR, STX2, AC137590.2, EP400P1, ZNF26, CDX2, HMGB1, AL353648.1,
RFXAP, PROSER1, NHLRC3, COG3, ITM2B, CKAP2, CKAP2-DT, DACH1, DIS3, PIBF1, FBXL3, MYCBP2-AS1, SPRY2, MIR17HG, RAP2A, AL442067.3, CARS2, OSGEP, APEX1, PIP4P1, PNP, ANG, METTL17, DAD1, LRP10,
DCAF11, NRL, EAPP, DORIP1, ENSG00000258633, KLHL28, TOGARAM1, FKBP3, FANCM, RPS29, RN7SL1, KLHDC2, ATG14, TIMM9, KIAA0586, PPM1A, HIF1A-AS3, MAX, RAD51B, ZFP36L1, MED6, ENSG00000239544, ZFYVE1, ALDH6A1, LIN52,
NEK9, AL049780.2, TMED10, AL691403.2, AF111167.1, ENSG00000289340, AHSA1, VIPAS39, TDP1, RPS6KA5, CPSF2, NDUFB1, HSP90AA1, WDR20, TRMT61A, ENSG00000260285, ENSG00000279140, TEDC1, EMC7, PGBD4, SLC12A6, ZNF770, BUB1B, TYRO3, ENSG00000259838,
CCNDBP1, AC068724.1, LOC124903478, GALK2, PRTG, POLR2M, RPS27L, PIF1, CLPX, RNU5B-1, DENND4A, TIPIN, SMAD3, UACA, ARIH1, ENSG00000261423, UBL7, UBL7-DT, IREB2, ZSCAN2, BLM, CRTC3-AS1, AC106028.2, AC106028.4, CHD2,
MIR3175, ARRDC4, IGF1R, PCSK6, PCSK6-AS1, METTL26, CRAMP1, IFT140, NUBP2, SPSB3, LINC00921, ENSG00000290183, TFAP4, ZNF500, RSL1D1, ENSG00000263307, SNX29, NPIPB2, RPS15A, REXO5, ERI2, POLR3E, CDR2, CDR2-DT, UBFD1,
EARS2, MAZ, AC009133.4, YPEL3, YPEL3-DT, ZNF48, SEPHS2, ZNF764, ZNF688, AC002310.2, ENSG00000288983, PHKG2, ZNF668, ZNF646, CHD9, RPGRIP1L, FTO, ENSG00000280392, HERPUD1, SETD6, ENSG00000289004, DUS2, DDX28, NIP7, COG8,
NFAT5, MIR1538, ENSG00000166848, MAF, DYNLRB2, ENSG00000259867, MBTPS1, ENSG00000260018, KLHDC4, ZNF778-DT, MNT, AC118754.2, TEKT1, SLC16A11, EIF5A, CD68, ATP1B2, CYB5D1, NAA38, ENSG00000280046, PER1, SNORD118, MIR4521, RPL26, ENSG00000263809,
ENSG00000288750, UBB, COPS3, DRC3, TOM1L2, GID4, ATPAF2, AKAP10, DHRS7B, NATD1, MAP2K3, TNFAIP1, IFT20, PIGS, NSRP1, AC104984.2, hsa-mir-423, MIR423, MIR3184, TEFM, LRRC37B, ENSG00000264300, PSMD11, RFFL, FBXL20,
AC005288.1, PSMD3, ENSG00000279199, TOP2A, PLEKHH3, EZH1, DHX8, TMEM101, GRN, HEXIM1, AC142472.1, HEXIM2, ENSG00000224505, SP2, ENSG00000264920, HOXB3, HOXB-AS3, HOXB6, HOXB8, SPOP, ANKRD40, MBTD1, UTP18, SRSF1, ENSG00000266086,
ENSG00000279069, SUPT4H1, ENSG00000290039, RNVU1-34, DHX40, TUBD1, RPS6KB1, WFDC21P, BCAS3, TBX2, AC005746.2, ENSG00000267280, TACO1, CCDC47, DDX42, TCAM1P, WIPI1, RPL38, GPRC5C, WBP2, UBALD2, SNHG16, AC015802.4, MFSD11, SRSF2,
MIR636, TK1, AFMID, TEPSIN, NDUFAF8, BAHCC1, ASPSCR1, NARF, NARF-AS2, RALBP1, GNAL, CHMP1B, CABLES1, TAF4B, GAREM1, LOC112268208, RMP24, ENSG00000278986, PIK3C3, CXXC1, TCF4, LOC105372126, PHLPP1, STK11, TIMM13,
ZNF554, TLE2, SIRT6, ANKRD24, KDM4B, INSR, XAB2, PET100, ENSG00000268400, EVI5L, FBXL12, UBL5, ICAM5, ICAM4-AS1, PDE4A, KRI1, DNM2, MIR638, YIPF2, TIMM29, LDLR, SPC24, CCDC159, ELAVL3, FBXW9,
TNPO2, JUNB, YJU2B, ZSWIM4, AP1M1, AC020911.3, MPV17L2, JUND, MIR3188, ISYNA1, ELL, COPE, DDX49, SUGP1, MAU2, CCNE1, ZNF536, DPY19L3, DPY19L3-DT, AC008738.1, ENSG00000289378, LSR, IGFLR1, LIN37, ZNF829,
ZNF568, ZNF585A, ZNF585B, ZNF383, PSMD8, MAP4K1, EIF3K, HNRNPL, PLEKHG2, EID2B, AC011500.3, AKT2, SNRPA, ACTMAP, EGLN2, HNRNPUL1, CIC, ZNF576, IRGQ, SRRM5, ZNF221, ZNF227, ZNF233, ERCC2, RTN2,
ENSG00000279407, ENSG00000267395, DACT3, DACT3-AS1, SLC1A5, AC008622.2, BBC3, TMEM143, GRWD1, CYTH2, LOC105372430, PPP1R15A, GYS1, RUVBL2, PIH1D1, FUZ, MED25, TBC1D17, AKT1S1, ZNF350, AC010327.5, AC010327.7, KMT5C, AC020922.4, ZNF17,
ZSCAN22, LOC105372480, ZNF837, MZF1, RPL23AP79, LPIN1, TRIB2, AC009486.2, SF3B6, FAM228B, GTF3C2, GTF3C2-AS2, SUPT7L, SLC4A1AP, SPAST, YIPF4, TTC27, HEATR5B, GPATCH11, COX7A2L, PPM1B, ENSG00000273106, ENSG00000285542, CRIPT, PIGF,
CALM2, ENSG00000273269, ERLEC1, ENSG00000115239, EHBP1, MDH1, WDPCP, MEIS1, ENSG00000226819, GMCL1, SNRNP27, TIA1, PAIP2B, DUSP11, WBP1, MRPL19, EIF2AK3, EIF2AK3-DT, CNNM3, ENSG00000289135, CNOT11, BCL2L11, INSIG2, RNU4ATAC, ENSG00000265451,
CLASP1, NIFK-AS1, SMPD4BP, MZT2A, NR4A2, CYBRD1, DYNC1I2, CIRSR, SCRN3, ENSG00000237298, DUSP19, ASNSD1, ASDURF, ENSG00000286165, CLK1, NDUFB3, HYCC2, ZDBF2, PLEKHM3, PIKFYVE, AAMP, PNKD, SOX12, NRSN2-AS1, STK35,
ZNF343, ENSG00000256566, IDH3B, ENSG00000228293, SHLD1, FLRT3, RNU6ATAC34P, LINC00652, LCDR, AL049648.1, KIZ, ENSG00000233492, HM13, TTLL9, ENSG00000286311, RALY, RALY-AS1, EIF2S2, UQCC1, RBL1, AL136172.1, TOP1, NCOA5, SLC35H1, LOC124904917,
DDX27, ZNFX1, ZFAS1, SNORD12C, ENSG00000274760, ENSG00000277830, AL161937.1, LINC01275, CEBPB-AS1, ENSG00000287886, PFDN4, VAPB, PHACTR3, MTG2, ENSG00000289537, UCKL1, ATP5PF, GABPA, URB1, ENSG00000256073, GART, SON, GET1, GET1-SH3BGR, MIR6070,
SLX9, LINC01547, C21orf58, PCNT, ADA2, CECR2, PEX26, AC016027.1, ENSG00000288683, AL008721.2, THOC5, PIK3IP1, ENSG00000228839, Z82244.2, RBFOX2, APOL2, TXN2, EIF3D, DDX17, GTPBP1, RPL3, SNORD43, MIEF1, TNRC6B, ENSG00000261202,
PHF5A, ACO2, SREBF2, POLDIP3, Z93241.1, RNU12, BIK, SMC1B, RIBC2, AL121672.1, ENSG00000235159, ENSG00000289044, CRBN, ENSG00000144455, MTMR14, EMC3, ENSG00000291224, FANCD2, ENSG00000291078, SLC6A6, HACL1, BTD, NR1D2, NKIRAS1, WDR48,
SCN11A, RPL14, KIAA1143, KIF15, LARS2, LZTFL1, AC099782.2, KIF9, KLHL18, ENSG00000164053, AC134772.1, IMPDH2, AC137630.3, IP6K1, PARP3, RRP9, RPL29, PHF7, BAP1, CCDC66, TMF1, MITF, FOXP1, ENSG00000270562, CGGBP1,
C3orf38, TBC1D23, AC129803.1, RPL24, ENSG00000244119, USF3, GOLGB1, ENSG00000288868, HSPBAP1, ADCY5, MCM2, TPRA1, ABTB1, RAB7A, H1-10, ENSG00000206417, RPL32P3, MBD4, IFT122, CDV3, SLC25A36, TFDP2, XRN1, RNF13, SERP1,
EIF2A, MBNL1, DHX36, SLC33A1, ENSG00000284952, LOC105374174, NDUFB5, MRPL47, ENSG00000288698, KLHL24, PARL, RPSAP31, ENSG00000283765, ALG3, EEF1AKMT4, EEF1AKMT4-ECE2, ETV5, BCL6, ENSG00000289331, ENSG00000290021, OPA1, EEF1A1P23, ENSG00000289385, LSG1, XXYLT1,
NCBP2, NCBP2AS2, MXD4, NOP14, GRK4, TBC1D14, AC097382.3, ACOX3, TRMT44, SLIT2, PI4K2B, SEPSECS, ENSG00000281501, TBC1D19, MTCYBP43, CHIC2, ENSG00000287534, ENSG00000283156, ENSG00000290817, RUFY3, SDAD1, CCNG2, RASGEF1B, SEC31A, THAP9,
THAP9-AS1, PPM1K, PPM1K-DT, HERC5, TIGD2, SMARCAD1, SMARCAD1-DT, MTTP, TRMT10A, LEF1, LEF1-AS1, NDST4, EXOSC9, LINC01091, INTU, SLC7A11, ELF2, MAML3, OTUD4, TRIM2, ENSG00000288637, RAPGEF2, HMGB2, ENSG00000288728, SAP30-DT,
FBXO8, CEP44, SPATA4, UFSP2, CFAP96, MRPL36, LOC646012, SKP2, LMBRD2, ENSG00000250629, RICTOR, LOC101928505, ZSWIM6, ENSG00000288936, TRIM23, TRAPPC13, SHLD3, FCHO2, ENSG00000272081, NSA2, GFM2, JMY, ARRDC3-AS1, ARRDC3, NR2F1,
LNPEP, AC009126.1, RGMB, PJA2, DCP2, CCDC112, SNCAIP-AS3, CSNK1G3, ENSG00000288766, ENSG00000249112, AC113398.2, TH2LCRR, CDKL3, UBE2B, ENSG00000273345, JADE2, CAMLG, CDC23, CDC25C, ENSG00000120709, HSPA9, PAIP2, IK, NDUFA2, MIR3655,
ZMAT2, VTRNA1-2, RBM27, RBM27-POU4F3, FBXO38, ENSG00000247199, RPS14, RBM22, TNIP1, ENSG00000289970, TLX3, ENSG00000275038, NPM1, ATP6V0E1, CREBRF, STC2, RNF44, MXD3, GRK6, AC008443.9, LINC01011, NRN1, JARID2, JARID2-AS1, RNU6-1114P,
FAM8A1, ENSG00000286885, C6orf62, LINC02828, ENSG00000288851, H4C2, H4C3, H2BC4, ENSG00000291336, H2AC6, H2BC5, ENSG00000289117, ENSG00000291338, LOC105374988, ABT1, H2BC15, H2AC15, ENSG00000286819, Z98745.2, C6orf89, CCND3, RPL7L1, CNPY3, ENSG00000287825, KLHDC3,
MEA1, XPO5, POLH, MAD2L1BP, GTPBP2, CENPQ, MMUT, PHF3, IRAK1BP1, PHIP, AL356776.2, CEP162, TBX18, AKIRIN2, CASP8AP2, BACH2, ENSG00000260271, ENSG00000287044, SESN1, CEP57L1, FIG4, AK9, WASF1, CDC40, CDK19,
REV3L, TRAF3IP2-AS1, ENSG00000289198, TRAPPC3L, CALHM5, HEY2, CCDC28A, CCDC28A-AS1, HECA, CITED2, UST, KATNA1, ULBP1, ZBTB2, MTRF1L, MIR1273C, AL355297.2, MIR4466, ARID1B, TMEM242, ENSG00000271040, MRPL18, TCP1, PSMB1, TBP,
GET4, GPR146, INTS1, CHST12, SDK1, AC072054.1, WIPI2, TNRC18, ENSG00000290091, RPA3, ETV1, ENSG00000253552, HOXA5, HOXA9, HIBADH, NT5C3A, BBS9, ENSG00000228015, OGDH, H2AZ2, H2AZ2-DT, FASTKD4, SBDS, PEX1, RBM48,
BET1, PDK4, ENSG00000231170, MCM7, AP4M1, PPP1R35, PPP1R35-AS1, TSC22D4, MOSPD3, FIS1, HBP1, CBLL1, CBLL1-AS1, DNAJB9, THAP5, FOXP2, ING3, RBM28, RNU7-27P, LINC-PINT, LOC101928782, CALD1, UBN2, ENSG00000286171, AC073140.2,
RNY3, ZNF212, LOC728743, CDK5, SLC4A2, NUB1, RBM33, RBM33-DT, AC009403.2, DNAJB6, FDFT1, ZDHHC2, MTUS1, MTUS1-DT, XPO7, BNIP3L, SDAD1P1, ESCO2, RNU6-1276P, FBXO16, INTS9, HMBOX1, DUSP4, ENSG00000285601, UBXN8,
TTI2, SNORD13, SPIDR, MCM4, PRKDC, PCMTD1, ENSG00000228801, VCPIP1, C8orf44-SGK3, TRAM1, LACTB2-AS1, ZBTB10, AC012533.1, NDUFAF6, CCNE2, POLR2K, SYBU, RAD21, RAD21-AS1, MIR3610, ATAD2, FBXO32, TRIB1, PHF20L1, NDRG1,
SHARPIN, MAF1, RPL8, MIR6850, ZNF250, RCL1, UHRF2, DMAC1, ENSG00000289185, ENSG00000288876, MLLT3, C9orf72, RIGI, B4GALT1-AS1, NFX1, NUDT2, KIF24, ZBTB5, POLR1E, SLC25A51, KLF9, ENSG00000289159, HNRNPK, RMI1, ISCA1,
TUT7, GAS1, GAS1RR, GADD45G, ENSG00000285907, AUH, ZNF484, PTCH1, ZNF510, TMEM245, EPB41L4B, CDK5RAP2, PDCL, ZBTB26, URM1, ZER1, TOR1A, EXOSC2, MED27, TSC1, GFI1B, MIR548AW, BRD3, RNU6ATAC, MAN1B1,
MAN1B1-DT, PNPLA7, TBL1X, GEMIN8, MBTPS2, PRDX4, KLHL15, RPGR, USP9X, KDM6A, UBA1, ARAF, ENSG00000289890, ELK1, ZNF81, ZNF182, SPACA5, WDR45, ENSG00000288053, SMC1A, RIBC1, PHF8, PIN4, HDAC8, ENSG00000285547,
JPX, ENSG00000274430, ENSG00000276784, MAGT1, GLA, HNRNPH2, BEX4, STEEP1, NKAP, ENSG00000282933, ENSG00000101883, NKAPP1, CUL4B, STAG2, ENSG00000232412, ENOX2, GPC3-AS1, FMR1, FMR1-AS1, ENSG00000274086, EOLA2, EOLA2-DT
